Organism: Homo sapiens
Source: Rat Genome Database disease ontology annotations
Evidence codes: IAGP association of genotype and phenotype

Genes annotated directly (1):
- PDZD8 (PDZ domain containing 8): IAGP from ClinVar; IAGP from OMIM; IAGP from ClinVar PMID:25741868

Disease: Intellectual Developmental Disorder with Autism and Dysmorphic Facies
An autosomal recessive neurodevelopmental disorder characterized by moderate to severely impaired cognitive development associated with behavioral abnormalities, including autism spectrum disorder. Caused by homozygous mutation in the PDZD8 on chromosome 10q25.
Identifier: DOID:9003701
Synonyms: IDDADF
Parent terms: is a intellectual disability; is a autistic disorder; is a Facies
